PC(20:1(11Z)/20:2(11Z,14Z))
Homo sapiens, Harmonizome dataset HMDB Metabolites of Enzymes

Link: http://www.hmdb.ca/metabolites/HMDB08309
Set type: metabolite
Association: protein-metabolite associations by manual literature curation
Measurement: association by literature curation

Genes (77):
- ATP8B4 (ATPase phospholipid transporting 8B4 (putative))
- LCAT (lecithin-cholesterol acyltransferase)
- PLD6 (phospholipase D family member 6)
- CLC (Charcot-Leyden crystal galectin)
- PCYT1A (phosphate cytidylyltransferase 1A, choline)
- ATP8B3 (ATPase phospholipid transporting 8B3)
- PITPNB (phosphatidylinositol transfer protein beta)
- PLCD3 (phospholipase C delta 3)
- PLA2G4D (phospholipase A2 group IVD)
- PEBP1 (phosphatidylethanolamine binding protein 1)
- ARFGAP1 (ARF GTPase activating protein 1)
- LRAT (lecithin retinol acyltransferase)
- CEPT1 (choline/ethanolamine phosphotransferase 1)
- SGMS2 (sphingomyelin synthase 2)
- PLB1 (phospholipase B1)
- LYPLA2 (lysophospholipase 2)
- ATP10A (ATPase phospholipid transporting 10A (putative))
- PLSCR4 (phospholipid scramblase 4)
- CHKA (choline kinase alpha)
- APOA5 (apolipoprotein A5)
- PLSCR2 (phospholipid scramblase 2)
- SGMS1 (sphingomyelin synthase 1)
- ATP8B2 (ATPase phospholipid transporting 8B2)
- PLD2 (phospholipase D2)
- PLA2G4F (phospholipase A2 group IVF)
- PLTP (phospholipid transfer protein)
- ATP10D (ATPase phospholipid transporting 10D (putative))
- PLA2G10 (phospholipase A2 group X)
- PLA2G2D (phospholipase A2 group IID)
- PLA2G5 (phospholipase A2 group V)
- PLA2G4A (phospholipase A2 group IVA)
- PLD1 (phospholipase D1)
- ATP8A2 (ATPase phospholipid transporting 8A2)
- PITPNM3 (PITPNM family member 3)
- CHPT1 (choline phosphotransferase 1)
- PLSCR1 (phospholipid scramblase 1)
- ATP8A1 (ATPase phospholipid transporting 8A1)
- PLD3 (phospholipase D family member 3)
- PCYT1B (phosphate cytidylyltransferase 1B, choline)
- PLA2G4B (phospholipase A2 group IVB)
- MOGAT2 (monoacylglycerol O-acyltransferase 2)
- PLA2G4C (phospholipase A2 group IVC)
- LPCAT2 (lysophosphatidylcholine acyltransferase 2)
- PLA2G12A (phospholipase A2 group XIIA)
- PLA2G15 (phospholipase A2 group XV)
- PLA2G2A (phospholipase A2 group IIA)
- SCGB1A1 (secretoglobin family 1A member 1)
- ABCB4 (ATP binding cassette subfamily B member 4)
- LYPLA1 (lysophospholipase 1)
- PEBP4 (phosphatidylethanolamine binding protein 4)
- PITPNA (phosphatidylinositol transfer protein alpha)
- PLD4 (phospholipase D family member 4)
- ATP10B (ATPase phospholipid transporting 10B (putative))
- PLA2G12B (phospholipase A2 group XIIB)
- PLA2G1B (phospholipase A2 group IB)
- PLSCR5 (phospholipid scramblase family member 5)
- BDH1 (3-hydroxybutyrate dehydrogenase 1)
- PITPNM2 (phosphatidylinositol transfer protein membrane associated 2)
- ATP11C (ATPase phospholipid transporting 11C (ATP11C blood group))
- ATP11B (ATPase phospholipid transporting 11B (putative))
- PITPNM1 (phosphatidylinositol transfer protein membrane associated 1)
- ATP11A (ATPase phospholipid transporting 11A)
- PNPLA6 (patatin like domain 6, lysophospholipase)
- PLA2G2F (phospholipase A2 group IIF)
- ATP8B1 (ATPase phospholipid transporting 8B1)
- LPCAT3 (lysophosphatidylcholine acyltransferase 3)
- PLA2G2C (phospholipase A2 group IIC)
- PTDSS1 (phosphatidylserine synthase 1)
- PLA2G3 (phospholipase A2 group III)
- PCTP (phosphatidylcholine transfer protein)
- PLA2G2E (phospholipase A2 group IIE)
- LPCAT1 (lysophosphatidylcholine acyltransferase 1)
- PLA2G6 (phospholipase A2 group VI)
- PLA2G4E (phospholipase A2 group IVE)
- PLSCR3 (phospholipid scramblase 3)
- PEMT (phosphatidylethanolamine N-methyltransferase)
- ATP9A (ATPase phospholipid transporting 9A)
